microRNA set: NLR Proteins
Species: Homo sapiens
Database: miEAA, miRPathDB WikiPathways mature

microRNAs (12):
- hsa-miR-15a-5p
- hsa-miR-200b-3p
- hsa-miR-200c-3p
- hsa-miR-23a-3p
- hsa-miR-23b-3p
- hsa-miR-33a-5p
- hsa-miR-433-3p
- hsa-miR-4524a-5p
- hsa-miR-4524b-5p
- hsa-miR-503-5p
- hsa-miR-7154-5p
- hsa-miR-892b
